Set: Vaccinia virus chemokine binding protein (gene: C23L)
Species: Homo sapiens
Database: Enrichr library Virus-Host PPI P-HIPSTer 2020
Set type: human proteins that interact, or are predicted to interact, with a virus or viral protein
Resource: http://phipster.org/

Genes (57):
CCL1, CCL11, CCL13, CCL14, CCL15, CCL16, CCL17, CCL18, CCL19, CCL2, CCL21, CCL22, CCL23, CCL24, CCL25, CCL26, CCL27, CCL3, CCL3L1, CCL4, CCL4L1, CCL5, CCL7, CCL8, CD8A,
CRK, CX3CL1, CXCL1, CXCL12, CXCL13, CXCL3, CXCL5, CXCL6, CXCL8, CXCL9, FN1, FYN, GRB2, GSK3B, LYN, PF4, PF4V1, PPBP, RBL1, SFN, SHC1, SRC, STAT1, STAT3, TRIB3,
XCL2, YWHAB, YWHAE, YWHAG, YWHAH, YWHAQ, YWHAZ
